Organism: Mus musculus
Source: Mouse Genome Informatics, Mammalian Phenotype annotations of single-gene genotypes

Genes whose perturbation gives this phenotype (31):
- Brd2 (bromodomain containing 2): Brd2<em1(IMPC)Wtsi>/Brd2<em1(IMPC)Wtsi>
- Tcm (total cataract with microphthalmia): Tcm/Tcm PMID:16104381
- Morc2a (microrchidia 2A): Morc2a<em1(IMPC)Wtsi>/Morc2a<em1(IMPC)Wtsi>
- Ssr2 (signal sequence receptor, beta): Ssr2<tm1b(EUCOMM)Wtsi>/Ssr2<tm1b(EUCOMM)Wtsi>
- Mybphl (myosin binding protein H-like): Mybphl<tm1a(KOMP)Wtsi>/Mybphl<tm1a(KOMP)Wtsi>
- Gas2l2 (growth arrest-specific 2 like 2): Gas2l2<tm1a(KOMP)Wtsi>/Gas2l2<tm1a(KOMP)Wtsi>
- Rala (Ras like proto-oncogene A): Rala<tm1a(EUCOMM)Wtsi>/Rala<tm1a(EUCOMM)Wtsi>
- Atp11a (ATPase, class VI, type 11A): Atp11a<tm1a(KOMP)Wtsi>/Atp11a<tm1a(KOMP)Wtsi>
- Shh (sonic hedgehog signaling molecule): Shh<tm1Chg>/Shh<tm1Chg> PMID:8837770
- Alx1 (ALX homeobox 1): Alx1<em1Jian>/Alx1<em1Jian> PMID:35127681
- Vsx2 (visual system homeobox 2): Vsx2<or-J>/Vsx2<or-J> PMID:640793; Vsx2<or>/Vsx2<or> PMID:13994395
- Nr2e1 (nuclear receptor subfamily 2, group E, member 1): Nr2e1<tm1Rtyu>/Nr2e1<tm1Rtyu> PMID:10706625
- H13 (histocompatibility 13): H13<tm1b(KOMP)Wtsi>/H13<tm1b(KOMP)Wtsi>
- Nsun2 (NOL1/NOP2/Sun domain family member 2): Nsun2<tm1a(EUCOMM)Wtsi>/Nsun2<tm1a(EUCOMM)Wtsi>
- Ehbp1l1 (EH domain binding protein 1-like 1): Ehbp1l1<tm1a(EUCOMM)Wtsi>/Ehbp1l1<tm1a(EUCOMM)Wtsi>
- Csnk2a1 (casein kinase 2, alpha 1 polypeptide): Csnk2a1<tm1Dcs>/Csnk2a1<tm1Dcs> PMID:17954558
- Mitf (melanogenesis associated transcription factor): Mitf<Mi>/Mitf<Mi> PMID:4963367; Mitf<Mi-wh>/Mitf<Mi-wh> PMID:4963367
- Setd5 (SET domain containing 5): Setd5<tm1a(EUCOMM)Wtsi>/Setd5<+>
- Col4a2 (collagen, type IV, alpha 2): Col4a2<em1(IMPC)Wtsi>/Col4a2<em1(IMPC)Wtsi>
- Gli3 (GLI-Kruppel family member GLI3): Gli3<Xt>/Gli3<Xt> PMID:6049666
- Casp3 (caspase 3): Casp3<tm1Flv>/Casp3<tm1Flv> PMID:8934524
- Rpgrip1l (Rpgrip1-like): Rpgrip1l<tm1a(EUCOMM)Wtsi>/Rpgrip1l<tm1a(EUCOMM)Wtsi>
- Tfap2a (transcription factor AP-2, alpha): Tfap2a<tm1Will>/Tfap2a<tm1Will> PMID:9918694
- B9d2 (B9 protein domain 2): B9d2<tm1a(EUCOMM)Wtsi>/B9d2<tm1a(EUCOMM)Wtsi>
- Gja8 (gap junction protein, alpha 8): Gja8<dcm>/Gja8<dcm> PMID:15253273
- Slc12a6 (solute carrier family 12, member 6): Slc12a6<tm1Tjj>/Slc12a6<tm1Tjj> PMID:14532115
- Chtop (chromatin target of PRMT1): Chtop<tm1a(EUCOMM)Wtsi>/Chtop<tm1a(EUCOMM)Wtsi>
- Traf6 (TNF receptor-associated factor 6): Traf6<tm2a(EUCOMM)Wtsi>/Traf6<tm2a(EUCOMM)Wtsi>
- Psph (phosphoserine phosphatase): Psph<tm1a(EUCOMM)Hmgu>/Psph<tm1a(EUCOMM)Hmgu>
- Pax2 (paired box 2): Pax2<tm1Pgr>/Pax2<tm1Pgr> PMID:8951055; Pax2<1Neu>/Pax2<1Neu> PMID:8943028
- Hhex (hematopoietically expressed homeobox): Hhex<tm1Rbe>/Hhex<tm1Rbe> PMID:10804184

Phenotype: abnormal optic stalk morphology
any structural anomaly of the narrow, proximal portion of the optic vesicle which connects the embryonic eye and forebrain
Identifier: MP:0004268
Parent terms: is a abnormal eye development
